# Interstitial macrophage, lung

Organism: Homo sapiens
Source: Human Reference Atlas ASCT+B tables
Organ: lung

Gene markers (10):
CD163 FOLR2 CORO1A ITGAM STAB1 SIGLEC1 IGSF21 PTPRC MRC1 CD53

Protein markers (5):
CD36 CD86 CD68 PTPRC CX3CR1

Located in: immune system of respiratory tract
